dihydroergotamine
Homo sapiens, DSigDB

Evidence: approved drug, ChEMBL activity

Targets (2):
- DRD1 (dopamine receptor D1): Potency 8912.5 nM; Potency 82.0 nM
- MAPT (microtubule associated protein tau): Potency 3981.1 nM; Potency 3162.3 nM
